# Dravet syndrome

Organism: Homo sapiens
Source: Orphanet rare diseases and associated genes

A rare, genetic, developmental and epileptic encephalopathy characterized by infantile onset of intractable seizures that are often febrile, and associated with cognitive and motor impairment.

Associated genes (7):
- GABRA1 (gamma-aminobutyric acid type A receptor subunit alpha1): disease-causing germline mutation(s), PMID:24623842
- GABRG2 (gamma-aminobutyric acid type A receptor subunit gamma2): disease-causing germline mutation(s), PMID:11748509 PMID:23093055 PMID:21463275
- PCDH19 (protocadherin 19): disease-causing germline mutation(s), PMID:19214208 PMID:22848613 PMID:23808377
- SCN1A (sodium voltage-gated channel alpha subunit 1): disease-causing germline mutation(s), PMID:20301494 PMID:23093055 PMID:21463275
- SCN1B (sodium voltage-gated channel beta subunit 1): disease-causing germline mutation(s) (loss of function), PMID:19710327 PMID:23148524 PMID:23093055
- SCN2A (sodium voltage-gated channel alpha subunit 2): disease-causing germline mutation(s), PMID:19783390
- SCN9A (sodium voltage-gated channel alpha subunit 9): candidate gene tested, (not yet assessed) PMID:19763161 PMID:23895530 PMID:21463275

Identifier: ORPHA:33069
Parent terms: is a Neurological channelopathy of the central nervous system due to a genetic sodium channel defect; is a Neurological channelopathy of the central nervous system due to a genetic GABA receptor defect; is a Neonatal/infantile-onset epilepsy syndrome; is a Channelopathy with epilepsy; is a Rare syndromic intellectual disability without multiple congenital anomalies/dysmorphic syndrome
